increased hemangioma incidence
Mus musculus (genes given as human orthologs), Harmonizome dataset MPO Gene-Phenotype Associations

greater than the expected number of a benign tumor characterized by blood-filled spaces lined by benign endothelial cells, occurring in a specific population in a given time period; a cavernous hemangioma is characterized by large endothelial spaces (caverns), and a capillary hemangioma is characterized by small endothelial spaces (Mammalian Phenotype Ontology, MP_0002947)

Link: http://www.informatics.jax.org/searches/Phat.cgi?id=MP:0002947
Set type: phenotype
Association: gene-phenotype associations from phenotyping studies of knockout mice
Measurement: association by various assays depending on phenotype

Genes (15):
- ACTB (actin beta)
- FBXO4 (F-box protein 4)
- GNMT (glycine N-methyltransferase)
- HMGN1 (high mobility group nucleosome binding domain 1)
- IQGAP2 (IQ motif containing GTPase activating protein 2)
- NOTCH1 (notch receptor 1)
- PMS2 (PMS1 homolog 2, mismatch repair system component)
- PTEN (phosphatase and tensin homolog)
- RINT1 (RAD50 interactor 1)
- STK11 (serine/threonine kinase 11)
- TP53 (tumor protein p53)
- TSC1 (TSC complex subunit 1)
- TSC2 (TSC complex subunit 2)
- TUSC2 (tumor suppressor 2, mitochondrial calcium regulator)
- VHL (von Hippel-Lindau tumor suppressor)
